Organism: Homo sapiens
Source: Probes & Drugs

Targets (8):
- ALOX15 (arachidonate 15-lipoxygenase): biochemical pActivity 4.8
- MAPT (microtubule associated protein tau): biochemical pActivity 4.85
- FTL (ferritin light chain): biochemical pActivity 4.6
- XK (X-linked Kx blood group antigen, Kell and VPS13A binding protein): biochemical pActivity 4.09
- UGT1A1 (UDP glucuronosyltransferase family 1 member A1): cellular pActivity 4.36
- MEN1 (menin 1): biochemical pActivity 4.4
- KMT2A (lysine methyltransferase 2A): biochemical pActivity 4.4
- CYP3A4 (cytochrome P450 family 3 subfamily A member 4): biochemical pActivity 4.9

Compound: FARNESOL
